endosome
Arabidopsis thaliana, Gene Ontology annotations

A vacuole to which materials ingested by endocytosis are delivered.

Identifier: GO:0005768
Parent terms: is a cytoplasmic vesicle; part of endomembrane system
Child terms with annotated genes: early endosome (50); late endosome (82); endosome membrane (174); CORVET complex (7); ESCRT complex (26); recycling endosome (11); TRAPPII protein complex (8)
Aspect: cellular component
Evidence codes: EXP inferred from experiment; HDA high-throughput direct assay; IBA biological aspect of ancestor; IDA direct assay; IEA electronic annotation; IPI physical interaction; ISS sequence or structural similarity; TAS traceable author statement

Genes annotated directly (268):
- AGD5: is active in, IBA | located in, IDA PMID:19429787; IEA
- ALA2: located in, HDA PMID:22923678
- ALA3: located in, HDA PMID:22923678
- APD1: is active in, IBA | located in, IDA PMID:22897245
- APD2: is active in, IBA | located in, IDA PMID:22897245
- APD3: is active in, IBA | located in, ISS
- APD4: is active in, IBA | located in, ISS
- APY1: located in, HDA PMID:22923678
- APY2 (apyrase 2): located in, HDA PMID:22923678
- ARA-2: is active in, IBA | located in, IDA PMID:30764708
- ARA6: is active in, IBA | located in, IDA PMID:20181757
- ARA7: is active in, IBA | located in, IDA PMID:20181757
- ARAD1: located in, HDA PMID:22923678
- ARF1A1C: located in, EXP PMID:11090220; EXP PMID:15659621; IEA
- AT1G04430 (S-adenosyl-L-methionine-dependent methyltransferases superfamily protein): located in, HDA PMID:22923678
- AT1G04910: located in, HDA PMID:22923678
- AT1G05070: located in, HDA PMID:22923678
- AT1G05150: located in, HDA PMID:22923678
- AT1G06890: located in, HDA PMID:22923678
- AT1G08040: located in, HDA PMID:22923678
- AT1G09330: located in, HDA PMID:22923678
- AT1G14670: located in, HDA PMID:22923678
- AT1G16020: located in, EXP PMID:24824487; IEA
- AT1G19430: located in, HDA PMID:22923678
- AT1G19710: located in, HDA PMID:22923678
- AT1G20270 (2-oxoglutarate (2OG) and Fe(II)-dependent oxygenase superfamily protein): located in, HDA PMID:22923678
- AT1G21480: located in, HDA PMID:22923678
- AT1G25570: located in, HDA PMID:22923678
- AT1G26850 (S-adenosyl-L-methionine-dependent methyltransferases superfamily protein): located in, HDA PMID:22923678
- AT1G26940: located in, HDA PMID:22923678
- AT1G27300: located in, HDA PMID:22923678
- AT1G27930: located in, HDA PMID:22923678
- AT1G29470: located in, HDA PMID:22923678
- AT1G29790: located in, HDA PMID:22923678
- AT1G29880: located in, HDA PMID:22923678
- AT1G31130: located in, HDA PMID:22923678
- AT1G31850: located in, HDA PMID:22923678
- AT1G48230: located in, HDA PMID:22923678
- AT1G48550: is active in, IBA | located in, IEA
- AT1G51540 (Galactose oxidase/kelch repeat superfamily protein): located in, HDA PMID:22923678
- AT1G51570: located in, IDA PMID:29259105; IDA PMID:29742441
- AT1G52780: located in, HDA PMID:22923678
- AT1G53710: located in, HDA PMID:22923678
- AT1G62045: located in, IDA PMID:37995686
- AT1G62330 (O-fucosyltransferase family protein): located in, HDA PMID:22923678
- AT1G63420: located in, HDA PMID:22923678
- AT1G64385: located in, HDA PMID:22923678
- AT1G64650: located in, HDA PMID:22923678
- AT1G64880: located in, HDA PMID:22923678
- AT1G67330: located in, HDA PMID:22923678
- AT1G74800: located in, HDA PMID:22923678
- AT1G75420: located in, HDA PMID:22923678
- AT1G76270: located in, HDA PMID:22923678
- AT1G80910 (vacuolar fusion CCZ1-like protein (DUF1712)): located in, ISS; IEA
- AT2G01970: located in, HDA PMID:22923678
- AT2G03240: located in, HDA PMID:22923678
- AT2G04280: located in, HDA PMID:22923678
- AT2G22795: located in, HDA PMID:22923678
- AT2G22900: located in, HDA PMID:22923678
- AT2G25520: located in, HDA PMID:22923678
- AT2G28310: located in, HDA PMID:22923678
- AT2G28390: located in, IDA PMID:24824487; IEA
- AT2G32760: is active in, IBA | located in, IDA PMID:29184027; IEA
- AT2G34300: located in, HDA PMID:22923678
- AT2G38840: located in, HDA PMID:22923678
- AT2G39750: located in, HDA PMID:22923678
- AT2G40280: located in, HDA PMID:22923678
- AT2G41150: located in, HDA PMID:22923678
- AT2G41770: located in, HDA PMID:22923678
- AT3G16200: located in, HDA PMID:22923678
- AT3G16270: located in, IDA PMID:32989160
- AT3G23300: located in, HDA PMID:22923678
- AT3G26370: located in, HDA PMID:22923678
- AT3G27220: located in, HDA PMID:22923678
- AT3G27230: located in, HDA PMID:22923678
- AT3G28480: located in, HDA PMID:22923678
- AT3G30300: located in, HDA PMID:22923678
- AT3G48820: located in, HDA PMID:22923678
- AT3G49720: located in, HDA PMID:22923678
- AT3G51580: located in, HDA PMID:22923678
- AT3G55920: located in, HDA PMID:22923678
- AT3G56750: located in, HDA PMID:22923678
- AT3G56820: located in, HDA PMID:22923678
- AT3G57880: located in, IDA PMID:29259105
- AT3G62370: located in, HDA PMID:22923678
- AT3G66654: located in, HDA PMID:22923678
- AT4G00750: located in, HDA PMID:22923678
- AT4G01210: located in, HDA PMID:22923678
- AT4G12290: located in, HDA PMID:22923678
- AT4G12650: located in, HDA PMID:22923678
- AT4G14360: located in, HDA PMID:22923678
- AT4G15610: located in, HDA PMID:22923678
- AT4G16650 (O-fucosyltransferase family protein): located in, HDA PMID:22923678
- AT4G17430: located in, HDA PMID:22923678
- AT4G18030 (S-adenosyl-L-methionine-dependent methyltransferases superfamily protein): located in, HDA PMID:22923678
- AT4G21700: located in, HDA PMID:22923678
- AT4G26550: located in, HDA PMID:22923678
- AT4G27720: located in, HDA PMID:22923678
- AT4G30260: located in, HDA PMID:22923678
- AT4G31430: located in, HDA PMID:22923678
- AT4G32390: located in, HDA PMID:22923678
- AT4G33740: located in, HDA PMID:22923678
- AT4G34660: located in, IDA PMID:28584166
- AT4G34960: located in, HDA PMID:22923678
- AT4G35335: located in, HDA PMID:22923678
- AT4G37690: located in, HDA PMID:22923678
- AT4G37820: located in, HDA PMID:22923678
- AT4G38040: located in, HDA PMID:22923678
- AT4G38500: located in, HDA PMID:22923678
- AT4G39840: located in, HDA PMID:22923678
- AT5G03700: located in, HDA PMID:22923678
- AT5G04060: located in, HDA PMID:22923678
- AT5G04480: located in, HDA PMID:22923678
- AT5G05190: located in, IDA PMID:25747881; IEA
- AT5G06700: located in, HDA PMID:22923678
- AT5G10370: is active in, IDA PMID:37647529
- AT5G11230: located in, HDA PMID:22923678
- AT5G11710: is active in, IBA | located in, IDA PMID:32989160
- AT5G11730: located in, HDA PMID:22923678
- AT5G12260: located in, HDA PMID:22923678
- AT5G12350: located in, IDA PMID:35013279
- AT5G13500: located in, HDA PMID:22923678
- AT5G14430: located in, HDA PMID:22923678
- AT5G23850: located in, HDA PMID:22923678
- AT5G25100: located in, HDA PMID:22923678
- AT5G25265: located in, HDA PMID:22923678
- AT5G35160: located in, HDA PMID:22923678
- AT5G37310: located in, HDA PMID:22923678
- AT5G42050: colocalizes with, IPI with FYPP3 PMID:29175650
- AT5G42090: located in, HDA PMID:22923678
- AT5G43100: located in, HDA PMID:22923678
- AT5G53340: located in, HDA PMID:22923678
- AT5G54830 (DOMON domain-containing protein / dopamine beta-monooxygenase N-terminal domain-containing protein): located in, HDA PMID:22923678
- AT5G61240: located in, HDA PMID:22923678
- AT5G64030 (S-adenosyl-L-methionine-dependent methyltransferases superfamily protein): located in, HDA PMID:22923678
- AT5G66120: located in, HDA PMID:22923678
- ATL63: located in, IDA PMID:25704231
- ATM1: located in, IDA PMID:18179725; IEA
- ATSBT5.2: colocalizes with, IDA PMID:27685353
- AUD1: located in, HDA PMID:22923678
- AUX1: located in, IDA PMID:17114355
- BAK1: located in, IDA PMID:15548744
- BIK1: located in, IDA
- BLOS1: located in, IDA PMID:20971704; IEA
- BOR1: located in, IDA PMID:16103374
- BRI1: located in, IDA PMID:15548744
- CA2: located in, IDA PMID:38898014
- CASP: located in, HDA PMID:22923678
- CCC1: located in, HDA PMID:22923678
- CESA1: located in, HDA PMID:22923678
- CEV1: located in, HDA PMID:22923678
- CGL1: located in, HDA PMID:22923678
- CGR3: located in, HDA PMID:22923678
- COBL7: located in, HDA PMID:22923678
- CRH1: located in, ISS; IEA
- CRT1: located in, IDA PMID:20332379; IEA
- CSLC04: located in, HDA PMID:22923678
- CSLC6: located in, HDA PMID:22923678
- CSLD2: located in, HDA PMID:22923678
- CSLD3: located in, HDA PMID:22923678
- ECA3: located in, HDA PMID:22923678
- EDR1 (Protein kinase superfamily protein): located in, IDA PMID:25747881; IEA
- EHD1: located in, IDA PMID:18547399; IDA PMID:23342166
- ELC-Like: located in, ISS; IEA
- EMP1: located in, HDA PMID:22923678
- EPC1: located in, HDA PMID:22923678
- ERD3 (S-adenosyl-L-methionine-dependent methyltransferases superfamily protein): located in, HDA PMID:22923678
- EXT-like: colocalizes with, IPI with SPI, SKD1 PMID:29209342
- FAB1A: located in, IDA PMID:21173023; IEA
- FAB1B: located in, IDA PMID:21173023; IEA
- FLOT1: located in, IDA PMID:22589463
- FLS2: located in, IDA; IDA PMID:23085733
- FUT12: located in, HDA PMID:22923678
- GAE1: located in, HDA PMID:22923678
- GAE5: located in, HDA PMID:22923678
- GAE6: located in, HDA PMID:22923678
- GAUT1: located in, HDA PMID:22923678
- GAUT10: located in, HDA PMID:22923678
- GAUT3: located in, HDA PMID:22923678
- GAUT7: located in, HDA PMID:22923678
- GAUT9: located in, HDA PMID:22923678
- GH9A1: located in, HDA PMID:22923678
- GMII: located in, HDA PMID:22923678
- GN: located in, IDA PMID:12553910; IDA PMID:30362633
- GOS12: located in, HDA PMID:22923678
- GPX3: located in, HDA PMID:22923678
- GR-RBP6: located in, HDA PMID:22923678
- GUT1: located in, HDA PMID:22923678
- IRT1: located in, IDA PMID:24843126
- IRX14: located in, HDA PMID:22923678
- KOB1: located in, HDA PMID:22923678
- LCV2: located in, HDA PMID:22923678
- LST8-1 (Transducin/WD40 repeat-like superfamily protein): located in, IDA PMID:22307851; IEA
- LTP2: located in, HDA PMID:22923678
- MEKK1: located in, IDA PMID:20724845; IEA
- MGP2: located in, HDA PMID:22923678
- MNS1 (alpha-mannosidase 1): located in, HDA PMID:22923678
- MNS2: located in, HDA PMID:22923678
- MNS3: located in, HDA PMID:22923678
- MSR1: located in, HDA PMID:22923678
- MSR2: located in, HDA PMID:22923678
- MUR3: located in, HDA PMID:22923678
- NCRK: located in, IDA PMID:18088316; IEA
- NHX5: is active in, IBA | located in, IDA PMID:21278129
- NHX6 (Na+/H+ antiporter 6): is active in, IBA | located in, IDA PMID:21278129
- NKS1: located in, HDA PMID:22923678
- OASB (O-acetylserine (thiol) lyase B): located in, HDA PMID:22923678
- P4H2: located in, HDA PMID:22923678
- PAP2: located in, HDA PMID:22923678
- PGSIP2: located in, HDA PMID:22923678
- PGSIP6: located in, HDA PMID:22923678
- PME1: located in, HDA PMID:22923678
- PRA1.B2: located in, HDA PMID:22923678
- PRA1.B4 (prenylated RAB acceptor 1.B4): located in, HDA PMID:22923678
- QSOX2: located in, HDA PMID:22923678
- QUA1: located in, HDA PMID:22923678
- QUA3: located in, HDA PMID:22923678
- RAB11c: is active in, IBA | located in, IDA PMID:18239134
- RAB6A: located in, HDA PMID:22923678
- RABA2b: is active in, IBA | located in, IDA PMID:18239134
- RABA2c: is active in, IBA | located in, IDA PMID:18239134
- RABA2D: is active in, IBA | located in, IDA PMID:18239134
- RABA3: is active in, IBA | located in, IDA PMID:18239134
- RAN1: located in, HDA PMID:22923678
- RD22: located in, HDA PMID:22923678
- RLP4: located in, HDA PMID:22923678
- RRA3: located in, HDA PMID:22923678
- SAR1: located in, TAS PMID:15876431; IDA PMID:22022536
- SC3: located in, HDA PMID:22923678
- SGB1: located in, HDA PMID:22923678
- SIEL: located in, IDA PMID:21924907; EXP PMID:23294290; IEA
- SNX1: located in, IDA PMID:16936718; IEA
- SPI: colocalizes with, IPI with SKD1, EXT-like PMID:29209342
- SPPL1: located in, IDA PMID:18067581; HDA PMID:22923678
- SPPL2 (SIGNAL PEPTIDE PEPTIDASE-LIKE 2): located in, IDA PMID:18067581; IEA
- SPPL3 (SIGNAL PEPTIDE PEPTIDASE-LIKE 3): located in, TAS PMID:18067581; IEA
- STM: located in, IDA PMID:29742441; IEA
- SYP43: located in, HDA PMID:22923678
- SYP72: located in, IDA PMID:35013278
- SYTA: located in, IDA PMID:20133785
- TBL16: located in, HDA PMID:22923678
- TIP1: located in, HDA PMID:22923678
- TMN1: located in, HDA PMID:22923678
- TMN6: located in, HDA PMID:22923678
- TMN7 (transmembrane nine 7): located in, HDA PMID:22923678
- TPST: located in, HDA PMID:22923678
- TSD2: located in, HDA PMID:22923678
- UXS1 (UDP-glucuronic acid decarboxylase 1): located in, HDA PMID:22923678
- UXS4: located in, HDA PMID:22923678
- VAMP721: located in, TAS PMID:15876431; IDA PMID:22022536
- VAMP725: located in, TAS PMID:15876431
- VAMP726 (vesicle-associated membrane protein 726): located in, TAS PMID:15876431
- VAMP727 (vesicle-associated membrane protein 727): located in, TAS PMID:15876431; IDA PMID:18984676
- VCL1: is active in, IBA | located in, IEA
- VHA-A1: located in, HDA PMID:22923678
- VP2: located in, HDA PMID:22923678
- VPS11: is active in, IBA | located in, IEA
- VPS41: located in, IDA PMID:35417008
- VSR3 (vacuolar sorting receptor 3): is active in, IBA | located in, HDA PMID:22923678
- VSR4: is active in, IBA | located in, HDA PMID:22923678
- VSR7 (VACUOLAR SORTING RECEPTOR 7): is active in, IBA | located in, HDA PMID:22923678
- VTI1B: located in, HDA PMID:22923678; IEA
- XEG113: located in, HDA PMID:22923678
- XGD1: located in, HDA PMID:22923678
- XT1: located in, HDA PMID:22923678
- XT2: located in, HDA PMID:22923678
- XXT4: located in, HDA PMID:22923678
- XXT5: located in, HDA PMID:22923678

Genes annotated directly: located in, IEA (34):
AGD1, AT1G15240, AT1G50730, AT2G15900, AT2G36680, AT2G38830, AT3G48195, AT5G04920, AT5G39630, ATM2, BLOS2, CBL10, GDAP1, SGR4, SNF7.1, SNF7.2, SPPL4, SPPL5, SYP31, VPS2.1, VPS2.2, VPS2.3, VPS20.1, VPS22, VPS24.1,
VPS24.2, VPS25, VPS28-1, VPS28-2, VPS35A, VPS35B, VPS35C, VPS37-1, VTI13

Genes annotated directly: is active in, IBA (33):
VSR6, RABA4D, AMSH1, RHA1, RABA4E, ArRABA1h, RABA1f, AT3G46540, AT2G43160, VSR1, AT1G08670, MAG1, AMSH2, AT1G12470, AT1G15130, AT4G08190, GB2, RABA4C, RABA1i, VPS26A, VSR5, AT3G59290, SKD1, RABA4a, AT3G23350,
VSR2, RABA1g, AT2G45990, AMSH3, RABA4B, VPS34, RABA1e, VPS26B

Further genes annotated to more specific terms (151):
AT3G61790, EHD2, CHX18, SCAMP3, PRA1.B3, SCAMP4, AT2G27900, ARLA1B, AT2G17740, ARLA1D, AT5G05570, CAX9, TRS120, AT4G02030, AT3G12010, SCAMP5, AT1G50970, SHR, PRA1.E, AT1G73930, VPS46.1, AT4G38730, GRV2, FIP1, AT4G27880,
AT1G34470, AT2G24170, KEG, AGD2, MTM1, AT1G32410, MTP11, AT1G08350, AVP1, ELC, CHX19, SOL1, AT2G45670, AT1G09310, AT2G01690, ARLA1A, POK, AT5G01760, VPS60.1, AT1G71410, CYP5, AT5G03345, AT2G20790, RABA1d, HIT1,
AT5G11960, CLUB, AT4G29950, VPS45, AGD4, PRA1.F1, AT2G38410, AT1G80500, RGS1, AT3G28430, CR4, SFC, AT5G57210, AT4G09640, AT5G19700, MSBP1, MPI7, VPS60.2, AT3G05000, AT3G15380, PRA7, AT5G65687, AT1G22610, AT1G69420, SYP21,
AT5G58030, PRA1.B5, VAM3, SNX2a, AT2G21120, VAMP724, ENP, SETH5, AT4G29850, AT1G71900, RAB7B, DEK1, AT5G53330, ARLA1C, VPS46.2, AT1G71300, SYP51, SINAT2, CRLK1, AT3G17900, NRAMP6, delta-ADR, AT4G15080, AT1G22860, PRA1.F4,
RMR1, AT5G45560, AT4G13800, AT5G41950, VPS15, SCAMP2, AT5G64500, ATVPS33, PRA1.A2, AT5G52050, AT2G17990, AT3G60800, AT3G15920, AT1G51160, AT5G18525, CHX16, SNX2b, ZF14, VPS20.2, AT3G60860, MOB1-like, AT3G22180, PRA1.G1, COPT5, SIK1,
EDR2, AT4G32160, AT3G31960, MSS3, AT3G28270, SYP52, AT2G19240, AT3G59440, AT3G23870, AT4G11610, AT2G41980, AT3G26670, ADS1, PRA1.B1, AT3G56920, CHX17, ATMIN7, AT2G25350, FAB1C, PRA1.A3, FAB1D, AT1G20110, AT4G30240, AT1G22870, AT2G20930,
HAP13
